Organism: Homo sapiens
Source: Enrichr library Virus-Host PPI P-HIPSTer 2020
Set type: human proteins that interact, or are predicted to interact, with a virus or viral protein
Resource: http://phipster.org/

Genes (12):
ARHGEF4, GRB2, SFN, SRC, STAT1, STAT3, YWHAB, YWHAE, YWHAG, YWHAH, YWHAQ, YWHAZ

Gene list: Human rhinovirus A50 2A
